ARL10
Homo sapiens, miEAA, NPInter mature

microRNAs (10):
- hsa-miR-3176
- hsa-miR-1915-3p
- hsa-miR-26b-3p
- hsa-miR-3163
- hsa-miR-21-3p
- hsa-miR-148b-3p
- hsa-miR-505-3p
- hsa-miR-16-1-3p
- hsa-miR-4273
- hsa-miR-4277
